# Slco2a1

Organism: Mus musculus
Source: miEAA, miRTarBase mature

microRNAs (4):
- mmu-miR-147-3p
- mmu-miR-210-3p
- mmu-miR-669n
- mmu-miR-692
